Microcephalic primordial dwarfism due to ZNF335 deficiency ORPHA:329228
Homo sapiens, Enrichr library Orphanet Augmented 2021

Set type: genes associated with a disease
Resource: http://www.orphadata.org/

Genes (101):
- ABCA7 (ATP binding cassette subfamily A member 7)
- AC093838
- ANKRD13D (ankyrin repeat domain 13D)
- AP5Z1 (adaptor related protein complex 5 subunit zeta 1)
- ARAP1 (ArfGAP with RhoGAP domain, ankyrin repeat and PH domain 1)
- ARHGEF1 (Rho guanine nucleotide exchange factor 1)
- ATG2A (autophagy related 2A)
- ATP13A1 (ATPase 13A1)
- BRAT1 (BRCA1 associated ATM activator 1)
- CAPN10 (calpain 10)
- CAPN15 (calpain 15)
- CLASRP (CLK4 associating serine/arginine rich protein)
- CLK3 (CDC like kinase 3)
- CORO7 (coronin 7)
- CROCCP2 (CROCC pseudogene 2)
- CRTC2 (CREB regulated transcription coactivator 2)
- CSK (C-terminal Src kinase)
- CUL9 (cullin 9)
- CXXC1 (CXXC finger protein 1)
- DCAF15 (DDB1 and CUL4 associated factor 15)
- DENND4B (DENN domain containing 4B)
- DGKZ (diacylglycerol kinase zeta)
- DHX34 (DExH-box helicase 34)
- DHX38 (DEAH-box helicase 38)
- DNM2 (dynamin 2)
- E4F1 (E4F transcription factor 1)
- EDC4 (enhancer of mRNA decapping 4)
- ELL (elongation factor for RNA polymerase II)
- EML3 (EMAP like 3)
- FAM193B (family with sequence similarity 193 member B)
- FBRS (fibrosin)
- GAK (cyclin G associated kinase)
- GGA1 (golgi associated, gamma adaptin ear containing, ARF binding protein 1)
- GGA3 (golgi associated, gamma adaptin ear containing, ARF binding protein 3)
- GIGYF1 (GRB10 interacting GYF protein 1)
- GLI4 (GLI family zinc finger 4)
- GMEB2 (glucocorticoid modulatory element binding protein 2)
- GMIP (GEM interacting protein)
- GRK2 (G protein-coupled receptor kinase 2)
- HDAC10 (histone deacetylase 10)
- HGS (hepatocyte growth factor-regulated tyrosine kinase substrate)
- IGHMBP2 (immunoglobulin mu DNA binding protein 2)
- INTS11 (integrator complex subunit 11)
- KLHDC4 (kelch domain containing 4)
- KMT2B (lysine methyltransferase 2B)
- LENG8 (leukocyte receptor cluster member 8)
- LRCH4 (leucine rich repeats and calponin homology domain containing 4)
- MAN2C1 (mannosidase alpha class 2C member 1)
- MAP3K11 (mitogen-activated protein kinase kinase kinase 11)
- MAPK8IP3 (mitogen-activated protein kinase 8 interacting protein 3)
- MAU2 (MAU2 sister chromatid cohesion factor)
- MED15 (mediator complex subunit 15)
- MRTFA (myocardin related transcription factor A)
- MYO9B (myosin IXB)
- NBEAL2 (neurobeachin like 2)
- NDOR1 (NADPH dependent diflavin oxidoreductase 1)
- NXF1 (nuclear RNA export factor 1)
- OGFR (opioid growth factor receptor)
- PCNX3 (pecanex 3)
- PILRB (paired immunoglobin like type 2 receptor beta)
- POLG (DNA polymerase gamma, catalytic subunit)
- POLM (DNA polymerase mu)
- PPP6R1 (protein phosphatase 6 regulatory subunit 1)
- PRR14 (proline rich 14)
- RELT (RELT TNF receptor)
- REXO1 (RNA exonuclease 1 homolog)
- RHOT2 (ras homolog family member T2)
- RNF166 (ring finger protein 166)
- RNF31 (ring finger protein 31)
- SAP25 (Sin3A associated protein 25)
- SBNO2 (strawberry notch homolog 2)
- SELENOO (selenoprotein O)
- SETD1B (SET domain containing 1B, histone lysine methyltransferase)
- SF1 (splicing factor 1)
- SIPA1 (signal-induced proliferation-associated 1)
- SIRT7 (sirtuin 7)
- SLC9A8 (solute carrier family 9 member A8)
- STK11IP (serine/threonine kinase 11 interacting protein)
- TAF1C (TATA-box binding protein associated factor, RNA polymerase I subunit C)
- TEPSIN (TEPSIN adaptor related protein complex 4 accessory protein)
- TJAP1 (tight junction associated protein 1)
- TMEM259 (transmembrane protein 259)
- TMEM86B (transmembrane protein 86B)
- TNK2 (tyrosine kinase non receptor 2)
- TRABD (TraB domain containing)
- TRAPPC14 (trafficking protein particle complex subunit 14)
- TRMT2A (tRNA methyltransferase 2A)
- TUBGCP6 (tubulin gamma complex component 6)
- TYK2 (tyrosine kinase 2)
- USP20 (ubiquitin specific peptidase 20)
- WASH2P (WASP family homolog 2, pseudogene)
- WDR81 (WD repeat domain 81)
- YJU2B (YJU2 splicing factor homolog B)
- ZBTB17 (zinc finger and BTB domain containing 17)
- ZBTB48 (zinc finger and BTB domain containing 48)
- ZC3H3 (zinc finger CCCH-type containing 3)
- ZGPAT (zinc finger CCCH-type and G-patch domain containing)
- ZNF276 (zinc finger protein 276)
- ZNF335 (zinc finger protein 335)
- ZNF646 (zinc finger protein 646)
- ZNF783 (zinc finger protein 783)
